Fibroma
Homo sapiens, Harmonizome dataset DisGeNET Gene-Disease Associations

Link: https://www.disgenet.org/browser/0/1/0/C0016045
Set type: disease
Association: gene-disease associations curated from genetic association studies
Measurement: genetic association by data aggregation from genome-wide association and other genetic association studies

Genes (29):
- MTOR (mechanistic target of rapamycin kinase)
- BRAF (B-Raf proto-oncogene, serine/threonine kinase)
- ERG (ETS transcription factor ERG)
- PTCH1 (patched 1)
- MDM2 (MDM2 proto-oncogene)
- STK11 (serine/threonine kinase 11)
- CDC73 (cell division cycle 73)
- FLNA (filamin A)
- APOD (apolipoprotein D)
- ANTXR2 (ANTXR cell adhesion molecule 2)
- S100B (S100 calcium binding protein B)
- RET (ret proto-oncogene)
- VIM (vimentin)
- TNC (tenascin C)
- S100A1 (S100 calcium binding protein A1)
- CD34 (CD34 molecule)
- ACTB (actin beta)
- FOXL2 (forkhead box L2)
- APC (APC regulator of Wnt signaling pathway)
- PDGFRB (platelet derived growth factor receptor beta)
- SATB2 (SATB homeobox 2)
- SUFU (SUFU negative regulator of hedgehog signaling)
- CCL2 (C-C motif chemokine ligand 2)
- NTRK1 (neurotrophic receptor tyrosine kinase 1)
- GRM1 (glutamate metabotropic receptor 1)
- CTNNB1 (catenin beta 1)
- STAT6 (signal transducer and activator of transcription 6)
- MT1A (metallothionein 1A)
- BRF1 (BRF1 general transcription factor IIIB subunit)
